nuclear export (GO:0051168)
Danio rerio, FishEnrichr library GO Biological Process 2018

Set type: genes annotated to a Gene Ontology biological process

Genes (18):
cse1l, lsg1, nup133, nup153, nup155, nup188, nup214, nup42, nup62l, nup88, nup98, pom121, rae1, ranbp3a, ranbp3b, si:dkeyp-20g2, xpo4, xpo7
